Organism: Macaca mulatta
Source: Gene Ontology annotations
Aspect: molecular function
Evidence codes: IEA electronic annotation

Genes annotated directly (1):
- AIP (aryl hydrocarbon receptor interacting protein): enables, IEA

GO term: GAF domain binding
Binding to a GAF protein domain.
Identifier: GO:0036004
Parent terms: is a protein domain specific binding
